microRNA set: regulation of protein localization to nucleolus
Species: Homo sapiens
Database: miEAA, miRPathDB GO Biological process mature

microRNAs (2):
- hsa-miR-138-5p
- hsa-miR-143-3p
